Organism: Mus musculus
Source: miEAA, miRTarBase mature

microRNAs (4):
- mmu-miR-3064-5p
- mmu-miR-3085-3p
- mmu-miR-3087-3p
- mmu-miR-3470a

microRNA set: Abhd15
